# Bile Acid Direct Signalling Pathway (2)

Organism: Homo sapiens
Source: PathWhiz, Enrichment Map gene sets

Genes (3):
- GLP1R (glucagon like peptide 1 receptor)
- GPBAR1 (G protein-coupled bile acid receptor 1)
- SLC10A2 (solute carrier family 10 member 2)

Identifier: PW090771
